Disease: cold-induced sweating syndrome
Species: Rattus norvegicus
Database: Rat Genome Database disease ontology annotations
Description: A syndrome that is characterized by profuse sweating induced by cold ambient temperature.
Identifier: DOID:0060294
Synonyms: CISS; CNTF receptor-related disorders; cold-induced sweating; Crisponi syndrome; Sohar-Crisponi syndrome; tetanoform muscle contractions with characteristic face, camptodactyly, hyperthermia, and sudden death
Parent terms: is a autosomal recessive disease; is a syndrome; is a Fever; is a Facies; is a Hyperhidrosis; is a Congenital Hand Deformities; is a Trismus; is a Sudden Death; is a Dyskinesias
Child terms with annotated genes: cold-induced sweating syndrome 1 (1); cold-induced sweating syndrome 2 (1); cold-induced sweating syndrome 3 (1)
Evidence codes: ISO sequence orthology

Genes annotated directly (4):
- Clcf1 (cardiotrophin-like cytokine factor 1): ISO from CTD
- Crlf1 (cytokine receptor-like factor 1): ISO from CTD; ISO from ClinVar PMID:24488861
- Klhl7 (kelch-like family member 7): ISO from CTD
- Nod2 (nucleotide-binding oligomerization domain containing 2): ISO from ClinVar PMID:25741868
